# SHOX2 (SHOX homeobox 2)

Organism: Homo sapiens
Source: ChEA3 tissue library, lung
Content: genes co-expressed with the factor in samples of this tissue

Co-expressed genes (300):
FBXL21P FOXL2 ASPHD1 REXO4 RIPPLY2 TBX20 DDX31 ISL2 WDR62 MELK CDCA3 FANCG DBN1 PFDN6 PRDM13 HJURP SMG9 FJX1 NOP2 PDCD11 POLR3D RPRML UBE2C GAPDH GBX2
POLR2D LHX2 PHF23 TEX22 BUB1 HOXD8 PUS1 UBE2S KIFC1 IGF2BP3 CDC25C CDCA8 HNRNPAB INTS13 MYBBP1A WDR46 PSRC1 POLR3A RRS1 THOP1 MAGEA4 NKX6-1 LINC02693 DHX37 PAQR9
RAD51AP1 CLTA DBF4B DLGAP5 DVL2 CTPS1 CDCA2 USP5 FXR1 PDSS1 RRP12 NRG2 NCAPG2 CDK8 NMT1 TROAP QSOX2 DDX27 TWNK AK4P3 RAD54L CDC6 DDB1 TEDC2 PLK1
KIF2C HROB NCAPD2 CLSPN SLC25A13 PPFIA4 IGF2BP1 CDC20 ZYG11A SACK1D FASTKD4 PSMD1 PPAN TFAP2A CBARP CCDC77 TYMS VCP TPX2 RIN1 AKAP12 CCDC137 PUS7 SATB2 SP9
INCENP PHB2 RP11-22B23.1 NOC2L ZMYND19 SNRPA TIMM44 DDX11 FANCA TCOF1 SULT4A1 DNMBP TAF13 CIP2A UTP14A WDR3 RHBDD3 NPM3 SHC1 AC006486.9 MRGBP GATA4 NTSR1 AURKB UTP15
DIAPH3 MCM10 TXNRD3 EMC8 ORC1 TUBG1 VARS1 UHRF1 RFC5 HOXA11 CDC45 CPSF4 GMPS PKMYT1 ABCC11 LDHB ERCC6L CTAG1B DNAJC11 UBE2T RNF216 RAD18 CH17-39B16.1 LARS2 CENPO
KIF18B SUV39H2 DDX20 MRPS27 RMND1 EIF4A1 WDR4 EIF5A ODF2 PWP2 SPDL1 CBX8 HLTF CTAG1A STRAP EARS2 BYSL CEP152 LRPPRC RGS20 ALYREF MCIDAS VGF CDC25A RCC1
MAPKAP1 TRMT61A NCAPH E2F7 H4C16 IKBIP RRP9 IQGAP3 UFSP1 TRAIP BCL2L12 TRAP1 ABCF1 PFAS CDT1 GTPBP4 RRM2 RTEL1 C1QL4 PFKP MYO19 AARS2 AF131216.1 CENPN MCM7
DBF4 KCNK12 PSMD8 PHLDB3 POC1A KNSTRN TFAP2C VAX2 C1QL1 MYPN H4C5 WRAP53 TRIM37 PKMP2 ADAMTSL5 POLQ CAD GRAMD1B ULBP1 CCT4 XPO5 NPM1 FAM216A SLC16A1 NCDN
DNMT1 COX10 TIGD2 CTU2 DEPDC1 MAGEA5P USP32P3 NDOR1 TEDC1 KIAA1549L ZNF280C UCK2 GTSE1 NUP155 POLR3B ATP6V1E2 EBNA1BP2 ACAD9 RBM15 KRT8P12 SLC6A17 DAMA-236L13.20 AC005307.3 PRKRIP1 TEAD4
FOXD1 H2BC7 MYBL2 SOCS4 AJM1 TICRR SLC45A1 MNAT1 CLPTM1 LNP1 ELAC2 AURKA RP13-395E19.2 PMS2 HOXD11 DAP3 NUP43 DRAP1 PRMT1 H2BC15 CLPB ESX1 CKS1B H4C8 DDN
URB1 ERCC2 CDC34 SRGAP2B MAP6D1 NUMBL MAPK12 LSG1 RP11-474G23.1 GEMIN5 KPNB1 TTLL4 BRAT1 EMG1 IPPK ESPL1 RPTOR BUB1B DCAF15 POLR1A BRME1 SMG5 PPAT TMEM151A RANBP1
